# DIHYDROROTENONE

Organism: Homo sapiens
Source: Probes & Drugs

Targets (4):
- GALR3 (galanin receptor 3): cellular pActivity 7.81
- KDM4E (lysine demethylase 4E): biochemical pActivity 4.4
- MAPK1 (mitogen-activated protein kinase 1): biochemical pActivity 4.45
- MAPT (microtubule associated protein tau): biochemical pActivity 4.65
